Organism: Homo sapiens
Source: miEAA, KEGG mature (part 1 of 2)

microRNAs (1821):
hsa-let-7a-3p hsa-let-7a-5p hsa-let-7b-3p hsa-let-7b-5p hsa-let-7c-3p hsa-let-7c-5p hsa-let-7d-5p hsa-let-7e-5p hsa-let-7f-1-3p hsa-let-7f-2-3p hsa-let-7f-5p hsa-let-7g-5p hsa-let-7i-3p hsa-let-7i-5p hsa-miR-1-3p hsa-miR-1-5p hsa-miR-100-3p hsa-miR-100-5p hsa-miR-101-3p hsa-miR-101-5p hsa-miR-103a-2-5p hsa-miR-103a-3p hsa-miR-105-5p hsa-miR-106a-3p hsa-miR-106a-5p
hsa-miR-106b-3p hsa-miR-106b-5p hsa-miR-107 hsa-miR-10a-3p hsa-miR-10a-5p hsa-miR-10b-3p hsa-miR-10b-5p hsa-miR-1178-3p hsa-miR-1178-5p hsa-miR-1179 hsa-miR-1180-3p hsa-miR-1180-5p hsa-miR-1181 hsa-miR-1182 hsa-miR-1183 hsa-miR-1185-1-3p hsa-miR-1185-2-3p hsa-miR-1185-5p hsa-miR-1193 hsa-miR-1197 hsa-miR-1199-3p hsa-miR-1199-5p hsa-miR-1200 hsa-miR-1202 hsa-miR-1207-3p
hsa-miR-1207-5p hsa-miR-122-3p hsa-miR-122-5p hsa-miR-1224-3p hsa-miR-1225-3p hsa-miR-1225-5p hsa-miR-1226-3p hsa-miR-1227-3p hsa-miR-1228-3p hsa-miR-1228-5p hsa-miR-1229-3p hsa-miR-1229-5p hsa-miR-122b-3p hsa-miR-122b-5p hsa-miR-1231 hsa-miR-1233-3p hsa-miR-1233-5p hsa-miR-1234-3p hsa-miR-1236-3p hsa-miR-1237-3p hsa-miR-1238-3p hsa-miR-124-3p hsa-miR-1243 hsa-miR-1244 hsa-miR-1245a
hsa-miR-1245b-3p hsa-miR-1246 hsa-miR-1247-3p hsa-miR-1247-5p hsa-miR-1248 hsa-miR-1249-5p hsa-miR-1250-3p hsa-miR-1252-3p hsa-miR-1252-5p hsa-miR-1253 hsa-miR-1255a hsa-miR-1255b-2-3p hsa-miR-1255b-5p hsa-miR-1256 hsa-miR-1257 hsa-miR-125a-3p hsa-miR-125a-5p hsa-miR-125b-1-3p hsa-miR-125b-5p hsa-miR-126-3p hsa-miR-126-5p hsa-miR-1260b hsa-miR-1261 hsa-miR-1262 hsa-miR-1263
hsa-miR-1264 hsa-miR-1265 hsa-miR-1266-3p hsa-miR-1267 hsa-miR-127-5p hsa-miR-1270 hsa-miR-1271-3p hsa-miR-1271-5p hsa-miR-1273h-5p hsa-miR-1275 hsa-miR-1276 hsa-miR-1277-5p hsa-miR-1278 hsa-miR-1279 hsa-miR-128-1-5p hsa-miR-128-3p hsa-miR-1281 hsa-miR-1283 hsa-miR-1285-3p hsa-miR-1286 hsa-miR-1287-3p hsa-miR-1289 hsa-miR-129-1-3p hsa-miR-129-2-3p hsa-miR-129-5p
hsa-miR-1291 hsa-miR-1293 hsa-miR-1294 hsa-miR-1295a hsa-miR-1295b-3p hsa-miR-1295b-5p hsa-miR-1297 hsa-miR-1298-5p hsa-miR-1299 hsa-miR-1301-3p hsa-miR-1303 hsa-miR-1304-3p hsa-miR-1304-5p hsa-miR-1305 hsa-miR-1307-3p hsa-miR-130a-3p hsa-miR-130b-3p hsa-miR-130b-5p hsa-miR-132-3p hsa-miR-132-5p hsa-miR-1321 hsa-miR-1323 hsa-miR-1324 hsa-miR-133a-3p hsa-miR-133b
hsa-miR-134-3p hsa-miR-1343-3p hsa-miR-1343-5p hsa-miR-135a-5p hsa-miR-135b-3p hsa-miR-135b-5p hsa-miR-136-3p hsa-miR-137-3p hsa-miR-138-1-3p hsa-miR-138-2-3p hsa-miR-138-5p hsa-miR-139-3p hsa-miR-139-5p hsa-miR-140-5p hsa-miR-141-3p hsa-miR-141-5p hsa-miR-142-3p hsa-miR-142-5p hsa-miR-143-3p hsa-miR-143-5p hsa-miR-144-3p hsa-miR-144-5p hsa-miR-145-3p hsa-miR-145-5p hsa-miR-1468-3p
hsa-miR-146a-5p hsa-miR-146b-3p hsa-miR-146b-5p hsa-miR-1470 hsa-miR-1471 hsa-miR-147a hsa-miR-148a-3p hsa-miR-148a-5p hsa-miR-148b-3p hsa-miR-148b-5p hsa-miR-149-3p hsa-miR-149-5p hsa-miR-150-3p hsa-miR-150-5p hsa-miR-151a-3p hsa-miR-151a-5p hsa-miR-152-3p hsa-miR-152-5p hsa-miR-153-3p hsa-miR-153-5p hsa-miR-1537-3p hsa-miR-1538 hsa-miR-154-3p hsa-miR-154-5p hsa-miR-155-3p
hsa-miR-155-5p hsa-miR-15a-3p hsa-miR-15a-5p hsa-miR-15b-3p hsa-miR-15b-5p hsa-miR-16-1-3p hsa-miR-16-2-3p hsa-miR-16-5p hsa-miR-17-3p hsa-miR-17-5p hsa-miR-181a-2-3p hsa-miR-181a-5p hsa-miR-181b-3p hsa-miR-181b-5p hsa-miR-181c-5p hsa-miR-181d-5p hsa-miR-182-3p hsa-miR-182-5p hsa-miR-1825 hsa-miR-1827 hsa-miR-183-3p hsa-miR-183-5p hsa-miR-184 hsa-miR-185-3p hsa-miR-185-5p
hsa-miR-186-3p hsa-miR-186-5p hsa-miR-187-5p hsa-miR-188-5p hsa-miR-18a-3p hsa-miR-18a-5p hsa-miR-18b-5p hsa-miR-1909-3p hsa-miR-1909-5p hsa-miR-190a-3p hsa-miR-191-3p hsa-miR-191-5p hsa-miR-1910-3p hsa-miR-1910-5p hsa-miR-1911-5p hsa-miR-1912-3p hsa-miR-1913 hsa-miR-1914-3p hsa-miR-1914-5p hsa-miR-1915-3p hsa-miR-1915-5p hsa-miR-192-3p hsa-miR-192-5p hsa-miR-193a-3p hsa-miR-193a-5p
hsa-miR-193b-3p hsa-miR-193b-5p hsa-miR-194-3p hsa-miR-194-5p hsa-miR-195-3p hsa-miR-195-5p hsa-miR-196a-3p hsa-miR-196a-5p hsa-miR-196b-5p hsa-miR-197-3p hsa-miR-1976 hsa-miR-198 hsa-miR-199a-3p hsa-miR-199a-5p hsa-miR-199b-3p hsa-miR-19a-3p hsa-miR-19b-1-5p hsa-miR-19b-2-5p hsa-miR-19b-3p hsa-miR-200a-3p hsa-miR-200a-5p hsa-miR-200b-3p hsa-miR-200b-5p hsa-miR-200c-3p hsa-miR-200c-5p
hsa-miR-202-3p hsa-miR-202-5p hsa-miR-203a-3p hsa-miR-203a-5p hsa-miR-203b-3p hsa-miR-204-3p hsa-miR-204-5p hsa-miR-205-3p hsa-miR-205-5p hsa-miR-2053 hsa-miR-206 hsa-miR-208a-3p hsa-miR-208a-5p hsa-miR-208b-3p hsa-miR-208b-5p hsa-miR-20a-3p hsa-miR-20a-5p hsa-miR-20b-3p hsa-miR-20b-5p hsa-miR-21-3p hsa-miR-21-5p hsa-miR-210-3p hsa-miR-211-5p hsa-miR-2113 hsa-miR-2114-3p
hsa-miR-2114-5p hsa-miR-2115-3p hsa-miR-2116-3p hsa-miR-2117 hsa-miR-212-3p hsa-miR-212-5p hsa-miR-214-3p hsa-miR-214-5p hsa-miR-215-3p hsa-miR-215-5p hsa-miR-216a-3p hsa-miR-216a-5p hsa-miR-216b-3p hsa-miR-216b-5p hsa-miR-217-5p hsa-miR-218-2-3p hsa-miR-218-5p hsa-miR-219a-1-3p hsa-miR-219b-3p hsa-miR-22-3p hsa-miR-22-5p hsa-miR-221-3p hsa-miR-221-5p hsa-miR-222-3p hsa-miR-222-5p
hsa-miR-223-3p hsa-miR-223-5p hsa-miR-224-3p hsa-miR-224-5p hsa-miR-2276-3p hsa-miR-2276-5p hsa-miR-2278 hsa-miR-2355-5p hsa-miR-2392 hsa-miR-23a-3p hsa-miR-23a-5p hsa-miR-23b-3p hsa-miR-23b-5p hsa-miR-24-3p hsa-miR-2467-3p hsa-miR-2467-5p hsa-miR-25-3p hsa-miR-25-5p hsa-miR-2681-3p hsa-miR-2681-5p hsa-miR-2682-3p hsa-miR-2682-5p hsa-miR-26a-1-3p hsa-miR-26a-2-3p hsa-miR-26a-5p
hsa-miR-26b-5p hsa-miR-27a-3p hsa-miR-27a-5p hsa-miR-27b-3p hsa-miR-27b-5p hsa-miR-28-5p hsa-miR-2861 hsa-miR-2909 hsa-miR-296-3p hsa-miR-296-5p hsa-miR-298 hsa-miR-29a-3p hsa-miR-29a-5p hsa-miR-29b-1-5p hsa-miR-29b-3p hsa-miR-29c-3p hsa-miR-29c-5p hsa-miR-300 hsa-miR-301a-3p hsa-miR-301b-3p hsa-miR-302a-3p hsa-miR-302a-5p hsa-miR-302b-3p hsa-miR-302b-5p hsa-miR-302c-3p
hsa-miR-302d-3p hsa-miR-302d-5p hsa-miR-302e hsa-miR-302f hsa-miR-3064-3p hsa-miR-3065-3p hsa-miR-3065-5p hsa-miR-3074-5p hsa-miR-30a-3p hsa-miR-30a-5p hsa-miR-30b-3p hsa-miR-30b-5p hsa-miR-30c-1-3p hsa-miR-30c-2-3p hsa-miR-30c-5p hsa-miR-30d-3p hsa-miR-30d-5p hsa-miR-30e-3p hsa-miR-30e-5p hsa-miR-31-5p hsa-miR-3115 hsa-miR-3116 hsa-miR-3117-3p hsa-miR-3117-5p hsa-miR-3119
hsa-miR-3120-5p hsa-miR-3121-3p hsa-miR-3122 hsa-miR-3123 hsa-miR-3124-3p hsa-miR-3125 hsa-miR-3126-5p hsa-miR-3127-3p hsa-miR-3127-5p hsa-miR-3129-3p hsa-miR-3129-5p hsa-miR-3133 hsa-miR-3134 hsa-miR-3135a hsa-miR-3135b hsa-miR-3136-3p hsa-miR-3136-5p hsa-miR-3138 hsa-miR-3139 hsa-miR-3140-3p hsa-miR-3140-5p hsa-miR-3144-3p hsa-miR-3145-5p hsa-miR-3147 hsa-miR-3148
hsa-miR-3150a-3p hsa-miR-3150b-3p hsa-miR-3151-5p hsa-miR-3152-3p hsa-miR-3153 hsa-miR-3154 hsa-miR-3156-3p hsa-miR-3156-5p hsa-miR-3157-5p hsa-miR-3158-5p hsa-miR-3159 hsa-miR-3160-3p hsa-miR-3160-5p hsa-miR-3162-3p hsa-miR-3162-5p hsa-miR-3163 hsa-miR-3165 hsa-miR-3166 hsa-miR-3169 hsa-miR-3170 hsa-miR-3173-3p hsa-miR-3175 hsa-miR-3176 hsa-miR-3178 hsa-miR-3179
hsa-miR-3180 hsa-miR-3180-3p hsa-miR-3180-5p hsa-miR-3183 hsa-miR-3184-5p hsa-miR-3187-3p hsa-miR-3187-5p hsa-miR-3188 hsa-miR-3189-3p hsa-miR-3189-5p hsa-miR-3190-3p hsa-miR-3190-5p hsa-miR-3191-5p hsa-miR-3192-3p hsa-miR-3192-5p hsa-miR-3194-3p hsa-miR-3194-5p hsa-miR-3196 hsa-miR-3198 hsa-miR-3199 hsa-miR-32-3p hsa-miR-32-5p hsa-miR-3200-5p hsa-miR-3201 hsa-miR-3202
hsa-miR-320a-3p hsa-miR-320b hsa-miR-320c hsa-miR-320d hsa-miR-323a-3p hsa-miR-323a-5p hsa-miR-323b-3p hsa-miR-324-3p hsa-miR-324-5p hsa-miR-326 hsa-miR-328-3p hsa-miR-329-3p hsa-miR-329-5p hsa-miR-330-3p hsa-miR-330-5p hsa-miR-331-3p hsa-miR-331-5p hsa-miR-335-3p hsa-miR-335-5p hsa-miR-337-3p hsa-miR-338-3p hsa-miR-338-5p hsa-miR-339-5p hsa-miR-33a-3p hsa-miR-33a-5p
hsa-miR-33b-5p hsa-miR-340-3p hsa-miR-340-5p hsa-miR-342-3p hsa-miR-342-5p hsa-miR-345-3p hsa-miR-346 hsa-miR-34a-3p hsa-miR-34a-5p hsa-miR-34b-3p hsa-miR-34b-5p hsa-miR-34c-3p hsa-miR-34c-5p hsa-miR-3529-3p hsa-miR-3529-5p hsa-miR-3605-3p hsa-miR-3605-5p hsa-miR-3606-3p hsa-miR-3609 hsa-miR-361-3p hsa-miR-361-5p hsa-miR-3611 hsa-miR-3612 hsa-miR-3613-3p hsa-miR-3614-3p
hsa-miR-3614-5p hsa-miR-3615 hsa-miR-3616-3p hsa-miR-3616-5p hsa-miR-3617-5p hsa-miR-3618 hsa-miR-3619-3p hsa-miR-362-3p hsa-miR-362-5p hsa-miR-3620-3p hsa-miR-3622a-3p hsa-miR-3622b-3p hsa-miR-3622b-5p hsa-miR-363-3p hsa-miR-363-5p hsa-miR-3646 hsa-miR-3648 hsa-miR-3650 hsa-miR-3652 hsa-miR-3657 hsa-miR-3658 hsa-miR-3659 hsa-miR-365a-3p hsa-miR-365a-5p hsa-miR-365b-5p
hsa-miR-3661 hsa-miR-3662 hsa-miR-3663-3p hsa-miR-3663-5p hsa-miR-3664-3p hsa-miR-3664-5p hsa-miR-3665 hsa-miR-3666 hsa-miR-3667-3p hsa-miR-367-3p hsa-miR-3671 hsa-miR-3672 hsa-miR-3675-3p hsa-miR-3675-5p hsa-miR-3679-3p hsa-miR-3679-5p hsa-miR-3680-3p hsa-miR-3681-3p hsa-miR-3681-5p hsa-miR-3682-5p hsa-miR-3685 hsa-miR-3688-3p hsa-miR-3688-5p hsa-miR-3689a-3p hsa-miR-3689b-3p
hsa-miR-3689c hsa-miR-3689d hsa-miR-369-3p hsa-miR-3690 hsa-miR-3691-3p hsa-miR-3691-5p hsa-miR-3692-3p hsa-miR-370-3p hsa-miR-370-5p hsa-miR-3714 hsa-miR-371a-3p hsa-miR-371a-5p hsa-miR-371b-5p hsa-miR-372-3p hsa-miR-372-5p hsa-miR-373-3p hsa-miR-373-5p hsa-miR-374a-3p hsa-miR-374a-5p hsa-miR-374b-3p hsa-miR-374b-5p hsa-miR-374c-3p hsa-miR-374c-5p hsa-miR-375-3p hsa-miR-376a-3p
hsa-miR-376b-3p hsa-miR-376c-3p hsa-miR-377-3p hsa-miR-377-5p hsa-miR-378a-3p hsa-miR-378a-5p hsa-miR-378b hsa-miR-378c hsa-miR-378d hsa-miR-378e hsa-miR-378f hsa-miR-378g hsa-miR-378h hsa-miR-378i hsa-miR-379-3p hsa-miR-379-5p hsa-miR-380-3p hsa-miR-380-5p hsa-miR-381-3p hsa-miR-381-5p hsa-miR-382-3p hsa-miR-382-5p hsa-miR-383-3p hsa-miR-383-5p hsa-miR-384
hsa-miR-3907 hsa-miR-3910 hsa-miR-3911 hsa-miR-3912-3p hsa-miR-3913-5p hsa-miR-3915 hsa-miR-3916 hsa-miR-3917 hsa-miR-3919 hsa-miR-3920 hsa-miR-3922-3p hsa-miR-3922-5p hsa-miR-3924 hsa-miR-3925-5p hsa-miR-3926 hsa-miR-3927-3p hsa-miR-3928-3p hsa-miR-3928-5p hsa-miR-3929 hsa-miR-3934-5p hsa-miR-3937 hsa-miR-3938 hsa-miR-3940-3p hsa-miR-3940-5p hsa-miR-3941
hsa-miR-3942-3p hsa-miR-3943 hsa-miR-3945 hsa-miR-3972 hsa-miR-3973 hsa-miR-3974 hsa-miR-3975 hsa-miR-3976 hsa-miR-3977 hsa-miR-3978 hsa-miR-409-3p hsa-miR-409-5p hsa-miR-410-3p hsa-miR-411-3p hsa-miR-411-5p hsa-miR-412-3p hsa-miR-421 hsa-miR-422a hsa-miR-423-3p hsa-miR-423-5p hsa-miR-424-3p hsa-miR-424-5p hsa-miR-425-5p hsa-miR-4251 hsa-miR-4252
hsa-miR-4253 hsa-miR-4255 hsa-miR-4257 hsa-miR-4258 hsa-miR-4260 hsa-miR-4261 hsa-miR-4263 hsa-miR-4264 hsa-miR-4266 hsa-miR-4267 hsa-miR-4268 hsa-miR-4269 hsa-miR-4270 hsa-miR-4271 hsa-miR-4272 hsa-miR-4274 hsa-miR-4275 hsa-miR-4276 hsa-miR-4279 hsa-miR-4280 hsa-miR-4281 hsa-miR-4282 hsa-miR-4283 hsa-miR-4284 hsa-miR-4286
hsa-miR-4287 hsa-miR-4288 hsa-miR-4289 hsa-miR-429 hsa-miR-4290 hsa-miR-4291 hsa-miR-4294 hsa-miR-4295 hsa-miR-4297 hsa-miR-4299 hsa-miR-4300 hsa-miR-4301 hsa-miR-4303 hsa-miR-4305 hsa-miR-4306 hsa-miR-4307 hsa-miR-4309 hsa-miR-431-5p hsa-miR-4310 hsa-miR-4311 hsa-miR-4312 hsa-miR-4316 hsa-miR-4318 hsa-miR-4319 hsa-miR-432-3p
hsa-miR-432-5p hsa-miR-4323 hsa-miR-4324 hsa-miR-4325 hsa-miR-4328 hsa-miR-4418 hsa-miR-4421 hsa-miR-4423-5p hsa-miR-4425 hsa-miR-4426 hsa-miR-4427 hsa-miR-4428 hsa-miR-4429 hsa-miR-4430 hsa-miR-4432 hsa-miR-4433a-3p hsa-miR-4433a-5p hsa-miR-4433b-3p hsa-miR-4434 hsa-miR-4435 hsa-miR-4436a hsa-miR-4436b-5p hsa-miR-4438 hsa-miR-4439 hsa-miR-4441
hsa-miR-4442 hsa-miR-4445-3p hsa-miR-4445-5p hsa-miR-4446-3p hsa-miR-4446-5p hsa-miR-4447 hsa-miR-4448 hsa-miR-4449 hsa-miR-4450 hsa-miR-4452 hsa-miR-4455 hsa-miR-4457 hsa-miR-4458 hsa-miR-4463 hsa-miR-4464 hsa-miR-4465 hsa-miR-4468 hsa-miR-4469 hsa-miR-4470 hsa-miR-4471 hsa-miR-4472 hsa-miR-4474-3p hsa-miR-4475 hsa-miR-4477a hsa-miR-4477b
hsa-miR-4478 hsa-miR-448 hsa-miR-4480 hsa-miR-4482-3p hsa-miR-4483 hsa-miR-4484 hsa-miR-4485-5p hsa-miR-4486 hsa-miR-4487 hsa-miR-4488 hsa-miR-4489 hsa-miR-4490 hsa-miR-4492 hsa-miR-4495 hsa-miR-4496 hsa-miR-4497 hsa-miR-4498 hsa-miR-449a hsa-miR-449b-3p hsa-miR-449b-5p hsa-miR-449c-5p hsa-miR-4500 hsa-miR-4502 hsa-miR-4503 hsa-miR-4505
hsa-miR-4506 hsa-miR-4508 hsa-miR-450a-1-3p hsa-miR-450a-2-3p hsa-miR-450a-5p hsa-miR-450b-3p hsa-miR-450b-5p hsa-miR-4510 hsa-miR-4513 hsa-miR-4514 hsa-miR-4516 hsa-miR-4517 hsa-miR-4519 hsa-miR-451a hsa-miR-452-3p hsa-miR-452-5p hsa-miR-4520-3p hsa-miR-4521 hsa-miR-4522 hsa-miR-4523 hsa-miR-4524a-3p hsa-miR-4524a-5p hsa-miR-4524b-5p hsa-miR-4525 hsa-miR-4528
hsa-miR-4530 hsa-miR-4531 hsa-miR-4533 hsa-miR-4534 hsa-miR-4537 hsa-miR-4539 hsa-miR-454-3p hsa-miR-4540 hsa-miR-455-3p hsa-miR-4632-3p hsa-miR-4633-3p hsa-miR-4635 hsa-miR-4639-3p hsa-miR-4639-5p hsa-miR-4640-3p hsa-miR-4641 hsa-miR-4643 hsa-miR-4644 hsa-miR-4646-5p hsa-miR-4647 hsa-miR-4648 hsa-miR-4649-3p hsa-miR-4649-5p hsa-miR-4650-3p hsa-miR-4651
hsa-miR-4654 hsa-miR-4656 hsa-miR-4658 hsa-miR-4659a-3p hsa-miR-4659a-5p hsa-miR-4659b-3p hsa-miR-4659b-5p hsa-miR-466 hsa-miR-4660 hsa-miR-4661-3p hsa-miR-4662b hsa-miR-4664-5p hsa-miR-4665-5p hsa-miR-4666a-3p hsa-miR-4666a-5p hsa-miR-4667-3p hsa-miR-4667-5p hsa-miR-4668-3p hsa-miR-4668-5p hsa-miR-4669 hsa-miR-4670-3p hsa-miR-4672 hsa-miR-4676-3p hsa-miR-4677-3p hsa-miR-4678
hsa-miR-4679 hsa-miR-4680-3p hsa-miR-4683 hsa-miR-4685-3p hsa-miR-4685-5p hsa-miR-4687-5p hsa-miR-4688 hsa-miR-4689 hsa-miR-4690-3p hsa-miR-4690-5p hsa-miR-4691-3p hsa-miR-4691-5p hsa-miR-4692 hsa-miR-4693-3p hsa-miR-4693-5p hsa-miR-4694-3p hsa-miR-4695-3p hsa-miR-4695-5p hsa-miR-4696 hsa-miR-4697-3p hsa-miR-4698 hsa-miR-4699-3p hsa-miR-4699-5p hsa-miR-4700-3p hsa-miR-4700-5p
hsa-miR-4701-3p hsa-miR-4701-5p hsa-miR-4703-3p hsa-miR-4705 hsa-miR-4707-3p hsa-miR-4708-5p hsa-miR-4709-3p hsa-miR-4709-5p hsa-miR-4710 hsa-miR-4711-3p hsa-miR-4712-5p hsa-miR-4713-3p hsa-miR-4713-5p hsa-miR-4715-5p hsa-miR-4716-3p hsa-miR-4716-5p hsa-miR-4717-3p hsa-miR-4717-5p hsa-miR-4719 hsa-miR-4720-3p hsa-miR-4720-5p hsa-miR-4722-3p hsa-miR-4722-5p hsa-miR-4723-3p hsa-miR-4723-5p

microRNA set: Hippo signaling pathway
